Organism: Homo sapiens
Source: Human Phenotype Ontology gene annotations

Genes with this phenotype in their diseases (9):
- AKT1 (AKT serine/threonine kinase 1): Proteus syndrome (ORPHA:744, very frequent)
- ATP6V0A2 (ATPase H+ transporting V0 subunit a2): Autosomal recessive cutis laxa type 2, classic type (ORPHA:357074, very frequent)
- ATP6V1A (ATPase H+ transporting V1 subunit A): Autosomal recessive cutis laxa type 2, classic type (ORPHA:357074, very frequent)
- ATP6V1E1 (ATPase H+ transporting V1 subunit E1): Autosomal recessive cutis laxa type 2, classic type (ORPHA:357074, very frequent)
- PIK3CA (phosphatidylinositol-4,5-bisphosphate 3-kinase catalytic subunit alpha): Congenital infiltrating lipomatosis of the face (ORPHA:583097, frequent)
- PMM2 (phosphomannomutase 2): PMM2-CDG (ORPHA:79318, frequent); PMM2-congenital disorder of glycosylation (OMIM:212065)
- PORCN (porcupine O-acyltransferase): Focal dermal hypoplasia (ORPHA:2092, frequent)
- TBL1XR1 (TBL1X/Y related 1): Pierpont syndrome (ORPHA:487825, very frequent)
- TGFB1 (transforming growth factor beta 1): Camurati-Engelmann disease (ORPHA:1328, occasional)

Phenotype: Abnormal subcutaneous fat tissue distribution
Identifier: HP:0007552
Synonyms: Abnormal fat tissue distribution below the skin
Parent terms: is a Abnormality of subcutaneous fat tissue
